microRNA: hsa-miR-302d
Species: Homo sapiens
Database: miRecords validated targets

Validated targets (7):
- CCND2 (cyclin D2): PMID 21062975
- CDK2 (cyclin dependent kinase 2): PMID 21062975
- ERBB4 (erb-b2 receptor tyrosine kinase 4): PMID 19885849
- KLF13 (KLF transcription factor 13): PMID 19229866
- MBNL2 (muscleblind like splicing regulator 2): PMID 19229866
- NR4A2 (nuclear receptor subfamily 4 group A member 2): PMID 19885849
- TRPS1 (transcriptional repressor GATA binding 1): PMID 19229866
